Phenotype: auxotrophy (ergosterol)
Species: Saccharomyces cerevisiae S288C
Database: Saccharomyces Genome Database phenotype annotations
Parent terms: is a auxotrophy

Genes whose perturbation gives this phenotype (11):
- ERG12 (mevalonate kinase): null, classical genetics, reduced temperature (22°C) PMID:200835
- ERG1 (squalene monooxygenase): conditional, classical genetics, elevated temperature (33°C) PMID:200835
- ERG13 (hydroxymethylglutaryl-CoA synthase): unspecified, classical genetics, permissive temperature (26°C) PMID:6148937
- ERG20 (bifunctional (2E,6E)-farnesyl diphosphate synthase/dimethylallyltranstransferase): unspecified, classical genetics PMID:2245473
- ERG7 (lanosterol synthase ERG7): null, classical genetics PMID:200835
- ERG25 (methylsterol monooxygenase): null, classical genetics PMID:8552601
- ERG10 (acetyl-CoA C-acetyltransferase): null, classical genetics PMID:200835
- ERG8 (phosphomevalonate kinase): null, classical genetics PMID:200835
- ERG27 (3-keto-steroid reductase): null, classical genetics PMID:10535978
- ERG9 (bifunctional farnesyl-diphosphate farnesyltransferase/squalene synthase): conditional, classical genetics PMID:200835
- ERG11 (sterol 14-demethylase): null, classical genetics, anaerobic conditions, Null mutant is viable under anaerobic conditions and requires ergosterol PMID:3322742
